Gene set: Skin Diseases, Bacterial
Species: Homo sapiens
Database: Enrichr library DisGeNET
Set type: genes associated with a disease
Resource: https://www.disgenet.org

Genes (13):
- AGGF1 (angiogenic factor with G-patch and FHA domains 1)
- BTK (Bruton tyrosine kinase)
- COL1A1 (collagen type I alpha 1 chain)
- CYBA (cytochrome b-245 alpha chain)
- CYBB (cytochrome b-245 beta chain)
- FLG (filaggrin)
- GATA2 (GATA binding protein 2)
- GJC2 (gap junction protein gamma 2)
- NCF1 (neutrophil cytosolic factor 1)
- NCF2 (neutrophil cytosolic factor 2)
- PIK3CD (phosphatidylinositol-4,5-bisphosphate 3-kinase catalytic subunit delta)
- PLCG2 (phospholipase C gamma 2)
- SLC35A1 (solute carrier family 35 member A1)
